# Bed nuclei of the stria terminalis, anterior division

Organism: Mus musculus
Source: Enrichr library Allen Brain Atlas
Set type: genes expressed above or below the brain average in a brain structure
Resource: http://www.brain-map.org/

Up-regulated or higher (301):
Aamp, Actn1, Adamts18, Adcy5, Adgrg1, Adora2a, Alk, Ankrd45, Ap4m1, Hap1, Apln, Apobec4, Aqp2, Ar, Arl6, Ascl1, Atxn1, Avil, Avp, Baiap3, Bcl11b, Bex4, Bhlhb9, Bicdl2, Blcap,
C11ORF94, C11ORF96, C12ORF10, C19ORF57, C1ORF192, C20ORF194, C20ORF27, C22ORF23, C2ORF44, C6ORF201, C7ORF34, Ca1, Ca11, Ca13, Cacna1e, Cacna2d3, Cadm1, Calb1, Calcr, Cartpt, Cbx5, Ccdc6, Ccna2, Cdc27, Cdc42ep3,
Cdkn2c, Cenph, Chmp1b, Chrm5, Chrna10, Chrna2, Clcf1, Cnot10, Cntnap2, Col2a1, Col6a1, Col6a2, Cop1, Copg2, Coq8b, Cpne2, Cpne5, Crabp1, Crh, Crym, Csmd3, Ctss, Dbr1, Dcx, Dgat2,
Dgkb, Dlk1, Dlx6, Dock10, Dock6, Dpy19l3, Drd1, Drd2, Dzip1l, Ecel1, Eef1b2, Efna5, Entpd1, Epm2aip1, Ergic2, Erlin1, Esr1, Exosc6, Ezr, Fam53a, Fbxo10, Fbxo22, Fgf6, Flrt3, Fmo5,
Fubp1, Fyb2, Gabrg1, Gabrq, Gad1, Gad2, Gal, Galnt13, Galr1, Gap43, Glt6d1, Gnai2, Gnal, Gnb4, Gpc3, Gpr101, Gpr17, Gpr22, Gpr6, Gpr83, Gpr88, Gprin3, Grhpr, Grik2, Grm7,
Gtf3a, Ngb, Hmgxb3, Hnrnph3, Hoxa10, Hoxb8, Hs2st1, Htr1b, Htr7, Hydin, Il1rl2, Il36a, Inf2, Itgb1bp1, Itm2c, Itprip, Kcna4, Kcna5, Kcnab1, Kcnip2, Kcnj2, Kcnq5, Kif18b, Klhl7, Lhx6,
Lmln, Lmod3, LOC101929469, LOC728392, Lratd1, Ly6h, Lypd1, Magel2, Magohb, Man1a, Map2k1, Mb, Med16, Mef2a, Meis2, Mesd, Mest, MGC50722, Morn1, Msrb3, Msx2, Mttp, Myo1a, Nasp, Nenf,
Neto1, Nlrc5, Nnat, Npl, Npy2r, Nrp2, Nt5c1b, Nts, Oprd1, Oprk1, Or51a7, Otof, Oxt, P3h3, Pabpc4l, Parp8, Pbx3, Pcca, Pcdh11x, Pcdh8, Pde10a, Pde11a, Pde1c, Pde7b, Pdgfra,
Pdia6, Pdyn, Peg10, Penk, Pex7, Pgrmc1, Phka1, Pla2g3, Plk2, Pnoc, Ppp1r2, Prkg1, Prlr, Ptchd3, Ptpn5, Rasd2, Rbm27, Rcn1, Rem2, Rgs10, Rgs2, Rgs20, Rgs9, Rgs9bp, Ric8b,
Ring1, RNASET2, Rps21, Rps6ka2, Rrm2, Rxfp3, S100a6, S100pbp, S1pr3, Scn5a, Sema4d, Serpina9, Serpine2, Sertad4, Sesn3, Sh2d5, Sh3gl3, Sla2, Slc12a1, Slc17a8, Slc32a1, Slc40a1, Snx31, Snx8, Sowaha,
Sox2, Spcs2, Spg21, Spock3, Srd5a2, Srsf7, Ssbp4, Stk26, Syce1, Syt10, Syt6, Sytl4, Sytl5, Tac2, Tacr1, Tcea1, Tcerg1l, Tfap2e, Thbs3, Tial1, Tifa, Tmed1, Tmem215, Tmem35a, Tmem86a,
Tmprss3, Tmx4, Tomm70a, Traip, Trim55, Tro, Trp73, Trpc4, Txndc2, Txndc5, Tyrp1, Usp11, Usp29, Usp39, Wfs1, Wsb1, Xpo1, Zbtb20, Zc3h12d, Zcchc12, Zdbf2, Zfp287, Zfp667, Zmym3, ZNF483,
Zswim5

Down-regulated or lower (300):
Slco4a1, St3gal3, Nup54, Zfp608, Pgs1, B3gnt7, Coq6, C8ORF4, Thap1, Cbx8, Tsc22d4, Rab20, Arsa, Ckmt2, Acbd3, Polr3k, Kcnn1, Tanc1, Alg1, Pigx, Tbc1d12, Zfp622, Tarm1, Fmo4, Tada1,
Stard13, Rhoc, Rc3h1, Btd, Pcdhb16, Myadm, Agxt2, H2bc7, Galk2, Ciita, Atp9b, Zfp639, Tmf1, Cxxc5, Rpa1, Stap2, Prss38, Polr1c, Kcnj3, Nkpd1, Gucy1a2, Rara, Mafg, Zc3hav1l, Slc30a3,
Neurl3, Tat, Aard, Irf9, Tapt1, Eml4, Zg16, Txlna, Med22, Fbln7, Wiz, Rnf170, Cd164l2, Stk3, Mob4, Ergic1, Sec23a, Prelp, Tmem60, Exoc5, Glrx2, Apba1, Hdhd3, Larp6, Zc3h8,
C2ORF76, Idi1, Cltrn, Klf11, Smyd4, Adprhl1, Kyat3, Zscan30, Abhd16b, Loxl1, Sucnr1, Erbb2, Rtn4rl2, Aplnr, Clec4f, Gas1, Tmed6, Casp8ap2, Mrpl11, Mepe, Katnb1, Rab11a, Ipp, Allc, Mbd1,
Rab43, Anapc13, KIAA0825, Chek2, Mapk13, Pparg, Rab2b, Fhod3, Frmpd1, Kcne2, Mrps34, Foxi1, ZNF665, Tmem184c, ZNF438, Fam234a, Utp3, Tmem221, Dram2, Nr1h2, Zranb3, Cstf1, Cenpq, Lipt2, Atp6v1g1,
Pklr, Asb6, Gtf2a1, Agtpbp1, Rb1cc1, Ubap1, B3gat3, Szt2, Golph3, Gstm4, Ccdc126, Mcm9, Fbxl15, Zmat3, P4ha3, Nuak2, Slc38a12, Slc43a1, Prdx4, Tmem9b, Hecw1, Rbbp4, ZNF471, Rxrb, Ap3m1,
Elovl2, Slamf9, Coq9, Tdrd9, Crisp1, Gja8, Vps18, Plg, Or13d1, Cdc42bpg, Ttbk1, Nop53, Tex261, Nol10, Tmem150c, Ppfia1, Nufip2, Card9, Dvl3, Tcea3, Slc20a1, Lrrcc1, C1ra, Siglece, Cdyl2,
Gle1, Rhoj, Rnf185, Telo2, Tas1r2, Irgm1, Nfkbie, Fgf5, Mindy3, Eif2b3, Gls2, Naa20, Lpar3, Eno1, Thumpd2, Mlxipl, Mtf1, Ube2f, Tgif1, Nrn1, Ythdf1, Tmem208, Glrx5, Slc25a20, Mtch2,
Taf13, Marchf2, Mfsd6, Lim2, Eif1ax, Rusc2, Hax1, Myc, Snap91, Cwf19l2, Slu7, Adamtsl4, Ppm1g, Psenen, ZNF565, Traf3ip3, Manba, Pdhx, Otc, Tdp2, Adamts19, Spata20, Rnf115, Adam2, C11ORF63,
Glb1, Galnt9, Osgepl1, Snx11, Gale, Col5a3, Vgll4, Grsf1, Fundc1, Brsk2, Sh3tc1, Cxcr2, Drg2, Nr1d1, Spry1, Gtf2h4, Pgf, Ikbkb, Map2k2, Tsen2, Aoc2, Eif2b4, Rims1, Shox2, Ntng2,
Plin5, Klc2, Snap23, Kpna1, Cep43, Tmem82, Dram1, Rab11fip5, Gins4, Fzd9, Zfp691, Mrpl47, Hsd17b14, Padi1, C1ORF85, Laptm4a, Arl6ip4, Stat1, Morn5, Rnf41, Kif13b, Il11ra1, Mreg, C18ORF54, Ddx56,
Zfp69, Slc25a46, Pde6c, Plaat3, Dnase1l1, Mmaa, Snx12, C5ar1, Slc17a3, Sack1h, Ppm1b, Ccdc13, Smg6, Zbtb8os, Tmprss4, Lman2, Gpr18, Gnptab, Pip4p2, Mrrf, Prkaa2, Zup1, Runx1, Ptgis, Inpp4a
